# PMC5752450-oncotarget-08-108375-s002.xlsx-12h-up-Unnamed 1

Organism: Homo sapiens
Source: Enrichr library Rummagene signatures
Set type: gene sets mined from supplementary tables of open-access papers
Resource: https://rummagene.com/

Labelled up (142):
LCAT, F13A1, DICER1, TGFBR3, LY86, PIK3CG, LMNB2, ZNF217, GSTA1, USP53, JAK1, SPECC1L, PLCXD1, LTA4H, PDXK, S100A9, GSTA3, TFRC, RBPJ, MTMR10, LTBP1, IL13RA2, ZNF644, UBAP2, C1QA,
ATP12A, CD28, PTGDS, FAP, TSPAN9, KIDINS220, FGL1, AGR3, TCP11L2, N4BP2, LGMN, MBOAT2, SELENOP, BTBD9, LECT2, MFAP5, ALDH1A3, RPS6KA3, SLC6A6, RAB27A, ATG2B, TGFBR1, CKAP5, C1QC, PLA2R1,
LRRC17, MARCO, USF3, FGF7, CELF2, HNRNPK, PLBD1, NUCB2, CXCL12, IL15, PCMTD1, ADD3, QKI, TPR, IL4I1, RPS6KA5, MAPK9, SLK, CBX7, GMFB, CHORDC1, OGN, PDS5A, SPTBN1, LCP2,
SLC34A2, MMRN1, ITGAV, ZMYND8, LYG2, IL2RA, RGS18, IL33R, FGL2, DCN, PAG1, PIK3CA, PAK3, MGP, MMP2, ABCA1, NID1, DOCK2, GOLIM4, C1QB, LUM, ITPR2, SPINK2, CFHR1, IFNGR1,
VNN1, ZFC3H1, C7, CDH5, ABCC4, ICOSLG, HPS5, DOCK10, SERPINF1, PSEN1, CCR2, FBLN1, MKI67, PGAP1, ZEB2, RASAL2, CFHR2, ANG, LCN8, CRISP2, GNS, FST, CYRIA, IL1R2, FAM13B,
BPI, OLFML1, MGAT4A, ACOD1, PTPRJ, CXCL14, TGM3, GSTA2, GSTA5, SMCHD1, SERPINB10, RDH10, TENT5C, PDGFRA, BST1, ECM2, TAX1BP1

Study: PMC5752450
